Organism: Homo sapiens
Source: Harmonizome dataset GeneRIF Biological Term Annotations
Set type: biological term
Association: gene-biological term associations from literature-supported statements describing functions of genes
Measurement: association by literature curation

Genes (30):
- ACTA1 (actin alpha 1, skeletal muscle)
- AKT3 (AKT serine/threonine kinase 3)
- BCL9 (BCL9 transcription coactivator)
- CCNA1 (cyclin A1)
- CCND1 (cyclin D1)
- CHP2 (calcineurin like EF-hand protein 2)
- CREB1 (cAMP responsive element binding protein 1)
- CUL5 (cullin 5)
- CXCL12 (C-X-C motif chemokine ligand 12)
- DLC1 (DLC1 Rho GTPase activating protein)
- FANCF (FA complementation group F)
- GNRH2 (gonadotropin releasing hormone 2)
- GSK3B (glycogen synthase kinase 3 beta)
- GUCY1A2 (guanylate cyclase 1 soluble subunit alpha 2)
- IGF1R (insulin like growth factor 1 receptor)
- MAPK8 (mitogen-activated protein kinase 8)
- MIR200A (microRNA 200a)
- MIR30C2 (microRNA 30c-2)
- MIRLET7A1 (microRNA let-7a-1)
- MMP2 (matrix metallopeptidase 2)
- NTRK2 (neurotrophic receptor tyrosine kinase 2)
- PTGS2 (prostaglandin-endoperoxide synthase 2)
- PTK2 (protein tyrosine kinase 2)
- RHOA (ras homolog family member A)
- ROBO4 (roundabout guidance receptor 4)
- THEMIS2 (thymocyte selection associated family member 2)
- TNFSF9 (TNF superfamily member 9)
- TP53 (tumor protein p53)
- TPT1 (tumor protein, translationally-controlled 1)
- VEGFA (vascular endothelial growth factor A)

Gene list: ovcar3
